Organism: Homo sapiens
Source: Enrichr library Rare Diseases AutoRIF Gene Lists
Set type: genes associated with a disease
Resource: https://amp.pharm.mssm.edu/geneshot/

Genes (9):
- EPB41L2 (erythrocyte membrane protein band 4.1 like 2)
- HBA1 (hemoglobin subunit alpha 1)
- G6PD (glucose-6-phosphate dehydrogenase)
- ADA (adenosine deaminase)
- TEC (tec protein tyrosine kinase)
- EPO (erythropoietin)
- RPS19 (ribosomal protein S19)
- EPB41L1 (erythrocyte membrane protein band 4.1 like 1)
- KIT (KIT proto-oncogene, receptor tyrosine kinase)

Gene set: Transient erythroblastopenia of childhood
